Organism: Homo sapiens
Source: miEAA, NPInter mature

microRNAs (9):
hsa-miR-4277 hsa-miR-145-3p hsa-miR-105-3p hsa-miR-425-3p hsa-miR-146b-3p hsa-miR-302a-3p hsa-miR-637 hsa-miR-3190-5p hsa-miR-1272

microRNA set: EPHA6
